# negative regulation of response to DNA damage stimulus (GO:2001021)

Organism: Caenorhabditis elegans
Source: WormEnrichr library Coexpression Predicted GO Biological Process 2018
Set type: genes predicted for the term from their co-expression with genes already linked to it

Genes (160):
act-2, apc-11, ari-1.2, arv-1, asd-1, asp-19, atg-16.1, atg-18, baf-1, bir-1, bra-1, bub-3, bud-31, ccch-5, cdk-1, cdk-4, cdl-1, ceh-21, ceh-39, cks-1, cpf-2, crn-1, cul-1, cyb-1, cyb-3,
cyn-10, cyn-12, cyn-8, dad-1, dcn-1, dct-13, ddi-1, dlc-1, dpff-1, dpy-30, dscc-1, dsh-2, dss-1, efl-1, elof-1, ensa-1, epg-2, epg-6, F18E3.10, F22B5.10, F38C2.7, F39F10.3, F49C12.11, F56F11.4, fkh-10,
flh-1, flh-3, fndc-1, fzy-1, gmpr-1, gtf-2F2, ham-3, hda-3, hel-1, his-72, hlh-2, hlh-3, K08E4.2, kbp-1, kbp-2, kle-2, lgg-3, lin-37, lin-53, lin-54, lin-65, lsm-1, mag-1, mcm-7, mdf-2,
mdt-18, mei-1, memb-2, mis-12, mrg-1, ned-8, npp-18, nrde-3, pap-1, pcn-1, pgam-5, pmlr-1, pola-1, pole-2, pqbp-1.1, pri-1, prps-1, R02C2.1, rab-21, rad-23, ran-1, rba-1, rbm-22, rbx-1, repo-1,
rfc-2, rfc-3, rnh-2, rnp-3, rnp-4, rnr-2, rpa-2, rpb-4, rpb-7, rsp-2, rsp-4, rsp-6, san-1, saps-1, sdz-28, sea-1, set-1, sex-1, sftb-6, skp-1, skr-10, skr-2, skr-7, smo-1, snfc-5,
snr-3, snr-4, snr-6, snrp-3, snrp-40.1, spr-3, srdf-2.1, sup-36, sur-6, sut-6, swan-1, T19H12.2, T20B12.7, T24H7.2, taf-10, taf-11.1, tba-1, thoc-3, tsen-2, tsp-12, ubc-12, ubc-16, ubc-18, ubc-3, ubc-9,
unc-37, ung-1, vang-1, vet-6, wdr-5.1, xol-1, Y116A8C.19, Y60A9.3, Y94A7B.11, zen-4
